Disease: brain small vessel disease
Species: Xenopus laevis
Database: Alliance of Genome Resources disease annotations
Description: A brain disease characterized by abnormalities in the small blood vessels in the brain.
Identifier: DOID:0112313
Synonyms: brain small vessel diseases; BSVD; cerebral microangiopathies; cerebral microangiopathy; cerebral small vessel disease; cerebral small vessel diseases
Parent terms: is a cerebrovascular disease
Child terms with annotated genes: autosomal recessive brain small vessel disease 2B (2); brain small vessel disease 4 (1); brain small vessel disease 6 with leukoencephalopathy (1); CST3-related cerebral amyloid angiopathy (1); brain small vessel disease 1 (2); autosomal dominant brain small vessel disease 2A (2); brain small vessel disease 3 (2); Fabry disease (6)
Evidence codes: IEA electronic annotation

Associated genes (8):
- fga.L (fibrinogen alpha chain L homeolog): implicated via orthology, IEA based on FGA (Hsa)
- fga.S (fibrinogen alpha chain S homeolog): implicated via orthology, IEA based on FGA (Hsa)
- fgg.L (fibrinogen gamma chain L homeolog): implicated via orthology, IEA based on FGG (Hsa)
- fgg.S (fibrinogen gamma chain S homeolog): implicated via orthology, IEA based on FGG (Hsa)
- nr1d1.L (nuclear receptor subfamily 1 group D member 1 L homeolog): implicated via orthology, IEA based on NR1D1 (Hsa)
- nr1d1.S (nuclear receptor subfamily 1 group D member 1 S homeolog): implicated via orthology, IEA based on NR1D1 (Hsa)
- selp.L (selectin P L homeolog): marker via orthology, IEA based on SELP (Hsa)
- selp.S (selectin P S homeolog): marker via orthology, IEA based on SELP (Hsa)

Further genes annotated to more specific terms (15):
- nit1.S (nitrilase 1 S homeolog)
- vdr.L (vitamin D receptor L homeolog)
- colgalt1.L (collagen beta(1-O)galactosyltransferase 1 L homeolog)
- vdr.S (vitamin D receptor S homeolog)
- agt.S (angiotensinogen S homeolog)
- itm2b.L (integral membrane protein 2B L homeolog)
- col4a1.L (collagen, type IV, alpha 1 L homeolog)
- col4a2.L (collagen, type IV, alpha 2 L homeolog)
- ace.L (angiotensin I converting enzyme L homeolog)
- col4a2.S (collagen, type IV, alpha 2 S homeolog)
- gla.S (galactosidase alpha S homeolog)
- agt.L (angiotensinogen L homeolog)
- colgalt1.S (collagen beta(1-O)galactosyltransferase 1 S homeolog)
- col4a1.S (collagen, type IV, alpha 1 S homeolog)
- ctsa.L (cathepsin A L homeolog)
